GO term: COPII-coated ER to Golgi transport vesicle
Species: Xenopus laevis
Database: Gene Ontology annotations
Description: A vesicle with a coat formed of the COPII coat complex proteins. The COPII coat complex is formed by the Sec23p/Sec24p and the Sec13p/Sec31p heterodimers. COPII-associated vesicles transport proteins from the rough endoplasmic reticulum to the Golgi apparatus (anterograde transport).
Identifier: GO:0030134
Synonyms: COPII-associated ER to Golgi transport vesicle; COPII-associated vesicle; COPII-coated vesicle
Parent terms: is a coated vesicle
Child terms with annotated genes: ER to Golgi transport vesicle membrane (28)
Aspect: cellular component
Evidence codes: IEA electronic annotation; ISS sequence or structural similarity

Genes annotated directly (2):
- klhl12.L (kelch like family member 12 L homeolog): located in, ISS; IEA
- klhl12.S (kelch like family member 12 S homeolog): located in, IEA

Further genes annotated to more specific terms (27):
- pef1.L (penta-EF-hand domain containing 1 L homeolog)
- sec24b.S (SEC24 homolog B, COPII coat complex component S homeolog)
- sec23a.S (Sec23 homolog A, COPII coat complex component S homeolog)
- srebf2.L (sterol regulatory element binding transcription factor 2 L homeolog)
- slc30a5.S (solute carrier family 30 (zinc transporter), member 5 S homeolog)
- scap.S (SREBF chaperone S homeolog)
- sec24d.S (SEC24 homolog D, COPII coat complex component S homeolog)
- srebf2.S (sterol regulatory element binding transcription factor 2 S homeolog)
- sec23a.L (Sec23 homolog A, COPII coat complex component L homeolog)
- scap.L (SREBF chaperone L homeolog)
- pef1.S (penta-EF-hand domain containing 1 S homeolog)
- sec24c.S (SEC24 homolog C, COPII coat complex component S homeolog)
- vma21.L (VMA21, vacuolar ATPase assembly factor L homeolog)
- sec31b.S (SEC31 homolog B, COPII coat complex component S homeolog)
- sec31b.L (SEC31 homolog B, COPII coat complex component L homeolog)
- tmed7.S (transmembrane p24 trafficking protein 7 S homeolog)
- sec24c.L (SEC24 homolog C, COPII coat complex component L homeolog)
- sec23b.L (Sec23 homolog B, COPII coat complex component L homeolog)
- sec24a.L (SEC24 homolog A, COPII coat complex component L homeolog)
- pdcd6.L (programmed cell death 6 L homeolog)
- srebf1.L (sterol regulatory element binding transcription factor 1 L homeolog)
- sec24a.S (SEC24 homolog A, COPII coat complex component S homeolog)
- sec24b.L (SEC24 homolog B, COPII coat complex component L homeolog)
- tmed7.L (transmembrane p24 trafficking protein 7 L homeolog)
- srebf1.S (sterol regulatory element binding transcription factor 1 S homeolog)
- slc30a5.L (solute carrier family 30 (zinc transporter), member 5 L homeolog)
- sec24d.L (SEC24 homolog D, COPII coat complex component L homeolog)
